# regulation of receptor internalization

Organism: Gallus gallus
Source: Gene Ontology annotations
Aspect: biological process
Evidence codes: IEA electronic annotation

Any process that modulates the frequency, rate or extent of receptor internalization.

Genes annotated directly (1):
- RSPO1 (R-spondin 1): involved in, IEA

Further genes annotated to more specific terms (32):
- PPP3R1 (protein phosphatase 3 regulatory subunit B, alpha)
- DRD4 (dopamine receptor D4)
- NCDN (neurochondrin)
- TBC1D5 (TBC1 domain family member 5)
- GRASP (general receptor for phosphoinositides 1 associated scaffold protein)
- OPHN1 (oligophrenin 1)
- INSR (insulin receptor)
- ANKRD13D (ankyrin repeat domain 13D)
- ITGB3 (integrin subunit beta 3)
- LRPAP1 (LDL receptor related protein associated protein 1)
- PCSK9 (proprotein convertase subtilisin/kexin type 9)
- HIP1 (huntingtin interacting protein 1)
- ANKRD13B (ankyrin repeat domain 13B)
- IQSEC3 (IQ motif and Sec7 domain 3)
- ATAD1 (ATPase family, AAA domain containing 1)
- CD63 (CD63 molecule)
- PICK1 (protein interacting with PRKCA 1)
- ANKRD13A (ankyrin repeat domain 13A)
- LOC107051449 (beta-arrestin-1)
- GREM1 (gremlin 1, DAN family BMP antagonist)
- FMR1 (Fragile X messenger ribonucleoprotein 1)
- SDCBP (syndecan binding protein)
- VAC14 (Vac14, PIKFYVE complex component)
- SYT17 (synaptotagmin 17)
- SFRP4 (secreted frizzled related protein 4)
- OSGIN1 (oxidative stress induced growth inhibitor 1)
- NRG1 (neuregulin 1)
- WDR54 (WD repeat domain 54)
- EGF (epidermal growth factor)
- IQSEC1 (IQ motif and Sec7 domain 1)
- SUSD4 (sushi domain containing 4)
- RABEP1 (rabaptin, RAB GTPase binding effector protein 1)

Identifier: GO:0002090
Parent terms: is a regulation of receptor-mediated endocytosis
Regulates: regulates receptor internalization
Child terms with annotated genes: negative regulation of receptor internalization (8); positive regulation of receptor internalization (11); regulation of postsynaptic neurotransmitter receptor internalization (15); regulation of G protein-coupled receptor internalization (1)
